CORUM Protein Complexes
Organism: Homo sapiens
Source: Harmonizome
Proteins participating in complexes by manual literature curation

## NFKB1-NFKB2-RELA-RELB complex
Genes: NFKB1, NFKB2, RELA, RELB

## SLC1A2 homotrimer complex
Genes: SLC1A2

## mTOR-RICTOR complex
Genes: MLST8, MTOR, RICTOR

## RAD50-MRE11-NBN-p200-p350 complex
Genes: MRE11, NBN, RAD50

## CAP(C)-CAP(E) complex
Genes: SMC2, SMC4

## HDAC4-ERK2 complex
Genes: HDAC4, MAPK1

## Set1A complex
Genes: ASH2L, CCNY, RBBP5, SETD1A, WDR5, WDR82

## Sycp1-Syce1-Syce2 complex
Genes: SYCE1, SYCE2, SYCP1

## Mad-Max-mSin3B complex
A transcriptional repressor complex that contains a heterodimer of the bHLH-ZIP proteins Mad and Max, plus mSin3B, a homolog of the yeast Sin3p. (Gene Ontology, GO_0070440)
Genes: MAX, MXD1, SIN3B

## nNos-Capon-Dexras1 complex
Genes: NOS1, RASD1

## Rb-tal-1-E2A-Lmo2-Ldb1 complex
Genes: LDB1, LMO2, RB1, TAL1, TCF3

## IKBKG-CHUK complex
Genes: CHUK, IKBKG

## Eps15-stonin2 complex
Genes: EPS15, STON2

## uKHC-KLC1-KLC2 kinesin complex
Genes: KIF5B, KLC1, KLC2

## ITGA4-PXN-GIT1 complex
Genes: GIT1, ITGA4, PXN

## ITGA4-ITGB1-EMILIN1 complex
Genes: EMILIN1, ITGA4, ITGB1

## IRAK1-IRAK2 complex
Genes: IRAK1, IRAK2

## ITGAV-ITGB5-PLAUR complex
Genes: ITGAV, ITGB5, PLAUR

## mSin3A complex
Genes: HDAC1, HDAC2, RBBP4, RBBP7, SIN3A

## HIF1A-OS9-EGLN1 complex
Genes: EGLN1, HIF1A, OS9

## RBP-Jkappa-RING1-KyoT2 complex
Genes: FHL1, RBPJ, RING1

## mTORC1 complex (mTOR/FRAP1, LST8, RAPTOR)
Genes: MLST8, MTOR, RPTOR

## ITGA1-ITGB1-COL6A3 complex
A protein complex that consists of an alpha1-beta1 integrin complex bound to a type VI collagen triple helix containing an alpha3(VI) chain. (Gene Ontology, GO_0070465)
Genes: COL6A3, ITGA1, ITGB1

## mTOR-RAPTOR complex
Genes: MLST8, MTOR, RPTOR

## Ternary complex (Abl1, Dok1, Nck1)
Genes: ABL1, DOK1, NCK1

## MBD1-Suv39h1-HP1 complex
Genes: CBX5, MBD1, SUV39H1

## IKBKG-IKBKB complex
Genes: IKBKB, IKBKG

## Slam-SAP-FynT complex
Genes: FYN, SH2D1A, SLAMF1

## MBD1-MCAF complex
Genes: ATF7IP, MBD1

## MSH2-MSH6 complex
Genes: MSH2, MSH6

